# zinc:proton antiporter activity

Organism: Gallus gallus
Source: Gene Ontology annotations
Aspect: molecular function
Evidence codes: IEA electronic annotation; ISS sequence or structural similarity

Enables the transfer of zinc from one side of a membrane to the other according to the reaction: H+(out) + Zn2+(in) = H+(in) + Zn2+(out).

Genes annotated directly (5):
- SLC30A1 (solute carrier family 30 member 1): enables, IEA
- SLC30A2 (solute carrier family 30 member 2): enables, IEA
- SLC11A1 (solute carrier family 11 member 1): enables, ISS
- SLC30A5 (solute carrier family 30 member 5): enables, ISS
- SLC30A8 (solute carrier family 30 member 8): enables, IEA

Identifier: GO:0140826
Parent terms: is a zinc ion transmembrane transporter activity; is a metal cation:proton antiporter activity
